Organism: Mus musculus
Source: Gene Ontology annotations
Aspect: molecular function
Evidence codes: IBA biological aspect of ancestor; IDA direct assay; IEA electronic annotation; ISO sequence orthology; ISS sequence or structural similarity

Genes annotated directly (1):
- Ppat (phosphoribosyl pyrophosphate amidotransferase): enables, IDA (part of 'de novo' AMP biosynthetic process) PMID:6327016; IDA (part of GMP biosynthetic process) PMID:6327016; IDA (part of 'de novo' IMP biosynthetic process) PMID:6327016; IDA (part of 'de novo' XMP biosynthetic process) PMID:6327016; 4 more

GO term: amidophosphoribosyltransferase activity
Catalysis of the reaction: 5-phospho-beta-D-ribosylamine + L-glutamate + diphosphate = 5-phospho-alpha-D-ribose 1-diphosphate + L-glutamine + H2O.
Identifier: GO:0004044
Parent terms: is a pentosyltransferase activity
